Set: hsa-miR-374c
Species: Homo sapiens
Database: Harmonizome dataset TargetScan Predicted Conserved microRNA Targets
Link: http://www.targetscan.org/cgi-bin/targetscan/vert_70/targetscan.cgi?mirg=hsa-miR-374c
Set type: microRNA
Association: target gene-microRNA associations predicted using conserved miRNA seed sequences
Measurement: association by computational motif search

Genes (806):
RPTN MDM4 C2orf69 FBXO30 CFAP20DC RBM24 TRIM62 CMTM4 SRF FGA FZD4 KCTD1 SAMD8 TSPAN7 NSD2 TOB1 CHD2 DARS1 SOCS2 FRAS1 ZRANB2 CPNE8 GTF2H1 RILPL2 KHDRBS2
VEGFA RNF130 KCNJ13 GPD2 FAM168B ABCC10 PTTG1 SNX29 KLHL24 HECA CHN2 PIK3C2A TOB2 GPR162 CLIC4 C11orf58 FRMD4A ZNF503 TRAPPC10 POU4F2 PTX3 COPS7A PPP4R3B CLCF1 SINHCAF
PCDH11Y HORMAD1 AFF4 AHDC1 FNDC3B RGS7 TMEM263 RGS1 LRRC32 SNRNP40 PTPDC1 AHRR MLLT10 ZNF711 CDC42 UBN2 INO80D PLPP3 TLK2 FAS EPB41L2 GRM3 VKORC1L1 ATP5MC2 VHL
SASS6 MEX3A PRRX2 SAMD12 IRX5 CAMTA1 ETV1 DIRAS2 CSMD1 KDELR2 IFNW1 ELOVL2 RBBP6 DPYSL5 PCYOX1 GMFB ANO1 STXBP5 ING2 NIPBL ATL2 CCDC85A C3orf80 FAM76B EIF3A
SYT16 ASCL1 CHUK VEGFC C5orf63 ATP13A3 RWDD4 CEP135 CPEB3 BTG1 MACF1 GPBP1L1 ABCC9 TVP23C SHANK2 TVP23B CD47 ADM PBX3 PTPRS PTPRE SUSD5 GTF2F2 EIF2S2 ZNF512B
CCDC140 BCLAF3 KCTD4 NAB1 CEBPA MTDH UBE2E3 SMARCE1 CANX TRIM24 BTAF1 SRSF7 SEMA5A CBR4 TGFBR2 SLC25A12 ECT2L EIF1B MAGI2 PCDH19 PATZ1 XYLT1 SRSF5 TADA2B SENP6
PCDH7 ZC3H7B MRPS14 SHOX2 GOPC CEBPB DOCK9 STYX CYFIP2 IREB2 CNR1 ANKHD1 TXNDC5 TECPR2 ZNF281 ZNF436 CCNE2 GCC2 CAPRIN2 CORT LRRC19 RNF114 KANSL1L CENPS-CORT TLE4
ZNF33B SYDE2 GOLM2 PABPC1L LRP1B AFG3L2 KDM7A NDFIP1 RNF44 SIAH1 PRRC2C KDM1B RASSF8 IMPDH1 PNN CTDSP2 KTN1 DMD MYLK4 SNX1 TAOK1 ZNF569 ATG12 SMAD5 PNRC1
MID1 ZNF22 ACLY OSBPL9 GFRA2 OCLN AQP11 PAXIP1 NR3C2 PRDX3 CBL SETD1B AK4 TMEM94 ZCCHC24 GOLIM4 FBXO11 HPSE2 NUCKS1 ATG14 FARP1 NPY1R HEG1 PACSIN3 PTPN1
ASXL2 BCL6 RRP9 SEMA3A CASK KLHL3 INO80E TCF7L2 NEDD4 SFSWAP LMO4 RABGAP1 RBFOX2 DCBLD2 RAB2A DSG3 SLC17A5 CALM1 KCTD21 RTN1 NEK7 SATB2 HOOK3 ING3 PTCH1
CA13 TMEM65 NTNG1 PPARGC1B UBA6 FZD5 AGFG1 ASH1L ZDHHC20 DDHD1 SESTD1 CDK17 GAS1 MAGT1 WLS LARP1 GPR85 KIF11 PIK3R1 GAS7 ARAP2 RGS7BP ADD1 RPRD1A POP1
SYT4 TP53INP1 PIANP CEP350 OPTN DPF1 BMPR2 PNMA8A ACSL4 FNIP1 INHBB SLC25A5 TET3 ZC3H11A HCN1 GNAI3 ETF1 PRKD1 SOCS7 GRAMD1A SP8 CCDC93 FGD4 POLDIP3 ADGRA2
HOXB3 PELI2 TCAF1 NEUROD1 MAP2K4 COL4A1 SNAI2 CCNY EIF4G3 TNRC6B SPECC1L NF1 CALU GPC6 PTPN14 ECE1 AHCYL2 LRCH2 UBAP1 GRM2 CSRNP3 RGS4 TMEM254 C18orf32 RANBP9
GALK2 RPL17-C18orf32 PDGFA KIAA1210 PDLIM5 DDX3X FGD6 AP1S3 LIMK1 CAMLG WASF2 B3GALT2 YAF2 ZNF521 XIAP JADE2 HES1 ZC3H4 GRIA1 ZFPM2 ATAD2 CREBL2 SLC33A1 RAB29 JADE1
EYA4 SLC6A1 TCF3 DTD2 EPB41L5 WIPF1 LCOR HMGCR KCNJ3 TRAPPC8 ZNF423 SCAF11 ARHGEF26 TMEM64 UBIAD1 NIPSNAP3B SLC1A2 HAO1 GSG1L ADD3 SMARCA1 EPB41 CDK19 SEZ6 CNBP
RYBP RAB5B SBNO1 CCNYL1 ERRFI1 SENP5 ANXA4 ARHGEF17 ANK2 CUX1 PEG10 IFIT2 RAP2C ANKS1B HEPACAM COL5A3 PDGFRA SS18L1 SOX4 ATMIN ADAM10 EVA1A SKP1 TAFA2 UBE2E2
WDR20 ADAMTS19 USP30 STK38 PLXNA2 YIPF5 UBAP2L OPA1 CAPZA2 NAA15 KLF3 PLCXD3 RFX4 SMC4 ST8SIA2 SIRAL1 DCN FOXO1 MOB4 HSPE1-MOB4 MTURN CDK14 DENND4A USF3 TRANK1
AKIRIN2 RNF111 CHURC1-FNTB ADGRL2 MAP4K4 BEND2 BICD2 BPTF FNTB FAM193A FERMT2 MAFB TANC1 RAB10 INSIG2 HEY2 FEZF1 RNF13 TCF4 MAP4 UBE4B TBC1D9 PIKFYVE TULP4 SCAI
MYO10 BCL2L2 AMMECR1L COG3 RTN3 RBM27 RELCH TRIM67 HSPA13 PPP1R12A EN2 WASF3 KPNA6 PAX6 ABCA1 HCFC1 SPAG7 NUMBL MAPK9 PMEPA1 NFYB MAPK1IP1L SNX13 NSD3 CDH2
SOX2 SLITRK3 IER5 GSPT1 ADCY5 RAB3GAP2 IMPACT PTPN11 HIPK3 DYRK1A CHST2 NCOA3 SETD2 STRN STX16 ESYT2 AFAP1L2 LIMS1 MBTD1 TNPO1 CREBZF ARID2 ZNF236 SRSF1 TBC1D12
RAI1 ADNP UBE2D3 SEC63 FOXC1 WBP4 CECR2 SEC22B ARID4B GCOM1 SETD7 WSB1 POLR2M WNK1 STK38L NAP1L5 GRIP1 MEIS1 GAB1 BCAS1 PHC3 ZYG11B ZIC2 PDIK1L MARCHF6
ANO3 NEFM EPHA4 SH3GL1 E2F7 CRKL APC ZDHHC2 MEX3B DCAF5 ZNF507 PPP2R5E TBX2 ARL3 ARID5B ADGRL3 SSX2IP DDIT4 HPCAL1 EIF4E NUP153 SASH1 YWHAQ MTSS2 SYNJ1
ZNF532 PCLAF NR2F2 SLC16A2 JMY SATB1 GRB10 SPIRE1 HTR2C IVD NCOA1 CGGBP1 TIMP2 ZEB1 NDFIP2 PGAP1 CCNA2 PALM2AKAP2 MAP3K21 GTF2E1 TMX3 CADM2 THAP1 FIGNL2 H3-3B
TENM3 NCBP3 GUCY1A1 CHKA NCOA2 CBFB SNAPC1 SERF2 CCDC82 MAL2 MARCKS AP2A1 MMD2 RAB13 STRN3 EP300 TLCD5 CCNJ SUN2 UBE2W CLCC1 CTDSPL2 NR2C2 DMWD ST3GAL3
MICALL1 SKI FEZ2 SLC39A14 GPATCH8 TNFRSF25 A1CF DLD DIP2C AFF3 SLC15A1 COX11 SLC14A1 CLASP2 ZNF217 SGCE GRIA4 SCARB2 NLN ARPP19 SHC1 MARCHF4 CACNA1C AGPAT3 SRPK2
HK1 UBE2J1 PHF20 NDRG1 MFN1 QTMAN PTBP1 ANKRD28 RBPMS NDEL1 UBL3 VTA1 PDE4A MAPRE1 MED13 CASKIN1 POU2F1 FBXL16 PSIP1 SRSF12 MXD4 ZMYND11 SPRED1 IRS1 EBF1
TRIB2 TRPC5OS SLC4A4 DPY19L1 ZIC1 HMBOX1 GM2A ANTXR2 AKAP19 GABPA CA5B LRRC8A FAT3 SNRK ROBO2 CALM2 SLC5A3 TP73 RUSC2 DMRTA2 ATXN1L RUNX1T1 FOXF1 SEPTIN10 CTBP2
DNAJB9 LSAMP FLI1 NFIB FOXR2 TRPS1 TENM1 CPEB2 TM9SF3 ZDHHC9 ZNF618 TSHZ2 DNAJC3 REEP1 ARSB PRKAA2 BACE1 MOB3B MATR3 RPS6KB1 MPRIP RDH10 YWHAZ ZFAND5 NKAIN2
KCMF1 SH3KBP1 RORA SEZ6L ZNRF1 TWSG1 MRPS25 JUN SUZ12 HDAC9 EFNA5 DICER1 ARHGAP5 PRICKLE2 IPO5 MIB1 CREBRF TLN1 FBXO45 SPPL3 CILK1 APBB2 RSBN1 MAPK1 GARRE1
LPIN2 YTHDF3 CELF2 ZSCAN25 DENND5B KBTBD6 SP3 CREBBP EXOC5 SCAMP1 SEC62 ANKRD13C TRPM7 PPP1CB QSER1 EMP1 DACH1 PCDHA5 PCDHAC1 PCDHA1 PCDHA9 PCDHA8 PCDHA2 PCDHA4 PCDHA3
PCDHA7 PCDHA6 PCDHA10 PCDHA11 PCDHA12 PCDHA13 RIC1 TNFSF15 PCDHAC2 MCTS1 METTL8 ADCY1 USP31 ATXN1 PTP4A1 PRTG STK17B NTN1 RBM33 IKZF2 MDFIC NFIA TMOD2 C11orf87 NFASC
PSMA5 ANO5 CPD HYCC1 ZFTA CFAP418 SERTAD2 BRWD3 PECAM1 RLIM LIN54 SH3PXD2A CBX5 MR1 ZNF652 RIMKLB EHF LPP GOSR2 TMEM229B MAF CNOT6L LARP4B AQP4 GSK3B
PAG1 OTUD3 PHLPP2 VAPA USP46 BCL2
